# epoxide metabolic process

Organism: Macaca mulatta
Source: Gene Ontology annotations
Aspect: biological process
Evidence codes: IBA biological aspect of ancestor; IEA electronic annotation

The chemical reactions and pathways involving epoxides, compounds in which an oxygen atom is directly attached to two adjacent or non-adjacent carbon atoms of a carbon chain or ring system; thus cyclic ethers.

Genes annotated directly (3):
- EPHX1 (epoxide hydrolase 1): involved in, IBA; IEA
- EPHX2 (epoxide hydrolase 2): involved in, IEA
- EPHX3 (epoxide hydrolase 3): involved in, IEA

Further genes annotated to more specific terms (2):
ALOX5, ALOX12

Identifier: GO:0097176
Synonyms: epoxide metabolism
Parent terms: is a metabolic process
Child terms with annotated genes: leukotriene A4 metabolic process (2)
